rectal valve cell
Caenorhabditis elegans, Alliance of Genome Resources curated wild-type expression

cell that forms intestinal-rectal valve.

Identifier: WBbt:0005797
Parent terms: is a epithelial cell; part of rectum
Child terms with annotated genes: virR (37); virL (37)

Genes expressed here (16):
- aakb-1 (5'-AMP-activated protein kinase subunit beta-1): (Nematoda Life Stage, in situ reporter) PMID:24516399
- aakg-5 (CBS domain-containing protein): (Nematoda Life Stage, in situ reporter) PMID:24516399
- cap-1 (F-actin-capping protein subunit alpha): (Nematoda Life Stage, expression assay) PMID:36897576
- cgt-1 (Ceramide glucosyltransferase 1): (Nematoda Life Stage, in situ reporter) PMID:21325339
- cgt-3 (Ceramide glucosyltransferase 3): (Nematoda Life Stage, in situ reporter) PMID:21325339
- dlc-1 (Dynein light chain 1, cytoplasmic): (Nematoda Life Stage, in situ reporter) PMID:24030151; (Nematoda Life Stage, in situ reporter) PMID:31624276
- F08B12.4 (uncharacterized protein): (larva Ce, in situ reporter) PMID:20226563; (adult Ce, in situ reporter) PMID:20226563
- hlh-30 (Helix-loop-helix protein 30): (Nematoda Life Stage, in situ reporter) PMID:23586691
- ifa-4 (Intermediate filament protein ifa-4): (Nematoda Life Stage, expression assay) PMID:29945901
- ifc-2 (IF rod domain-containing protein;Intermediate Filament, C;Intermediate filament protein ifc-2): (Nematoda Life Stage, expression assay) PMID:29945901; (all stages Ce, immunohistochemistry) PMID:31207388; 2 more
- manf-1 (Mesencephalic astrocyte-derived neurotrophic factor homolog): (L4 larva Ce, in situ reporter) PMID:30147641
- mom-2 (Protein mom-2): (Nematoda Life Stage, in situ reporter) PMID:23879250
- num-1 (Numb-related protein 1;PID domain-containing protein): (Nematoda Life Stage, immunohistochemistry) PMID:11134024; (Nematoda Life Stage, in situ reporter) PMID:11134024
- pcs-1 (Glutathione gamma-glutamylcysteinyltransferase): (Nematoda Life Stage, in situ reporter) PMID:15489328; (Nematoda Life Stage, in situ reporter) PMID:20221439
- pha-4 (Defective pharyngeal development protein 4): (Nematoda Life Stage, immunohistochemistry) PMID:9584117
- sma-1 (Spectrin beta chain): (adult Ce, expression assay) PMID:38670103

Further genes annotated to more specific terms (32):
- inx-20 (Innexin)
- hsp-43 (SHSP domain-containing protein)
- tmem-184 (Transmembrane protein 184B)
- fut-1 (Alpha-(1,3)-fucosyltransferase fut-1)
- R09A8.5 (Protein TEX261)
- nhr-67 (Nuclear hormone receptor family member nhr-67)
- nhr-153 (Nuclear hormone receptor family member nhr-153)
- nhr-207 (Nuclear receptor)
- apl-1 (Amyloid-beta-like protein)
- lec-8 (putative galaptin lec-8)
- nud-2 (Protein nud-2)
- R12C12.6 (TMEM9 protein;Transmembrane protein 9)
- inx-17 (Innexin-17)
- wrt-5 (Warthog protein 5)
- tlp-1 (Zinc finger protein tlp-1)
- nhx-8 (Sodium/hydrogen exchanger)
- inx-11 (Innexin;Innexin-11)
- nhr-154 (Nuclear hormone receptor family member nhr-154)
- dyn-1 (Dynamin)
- pdf-2 (Pigment dispersing factor homolog pdf-2)
- ipla-7 (PNPLA domain-containing protein)
- elt-3 (Transcription factor elt-3)
- pdf-1 (Pigment dispersing factor homolog pdf-1)
- ipla-1 (Intracellular phospholipase A1)
- F55G1.6 (RING-CH-type domain-containing protein)
- nhr-208 (Nuclear Hormone Receptor family)
- fkh-9 (Forkhead transcription factor fkh-9)
- H10E21.1 (Transposase)
- C14A4.12 (Phosphatidylinositol-glycan biosynthesis class W protein)
- cdf-1 (Cation diffusion facilitator family protein 1;Zinc transporter 1)
- mrp-1 (ABC-type glutathione-S-conjugate transporter)
- inx-6 (Innexin-6)
